mesenchymal cell differentiation
Homo sapiens, Harmonizome dataset GO Biological Process Annotations 2025

The process in which a relatively unspecialized cell acquires specialized features of a mesenchymal cell. A mesenchymal cell is a loosely associated cell that is part of the connective tissue in an organism. Mesenchymal cells give rise to more mature connective tissue cell types. (Gene Ontology, GO_0048762)

Link: http://amigo.geneontology.org/amigo/term/GO:0048762
Set type: biological process
Association: gene-biological process associations from curated gene annotations
Measurement: association by literature curation

Genes (59):
- SACK1D (scaffolding CK1 anchoring protein D)
- ROCK1 (Rho associated coiled-coil containing protein kinase 1)
- DLG5 (discs large MAGUK scaffold protein 5)
- ISL1 (ISL LIM homeobox 1)
- FGFR1 (fibroblast growth factor receptor 1)
- SLC39A6 (solute carrier family 39 member 6)
- NOTCH4 (notch receptor 4)
- LOXL2 (lysyl oxidase like 2)
- SNAI1 (snail family transcriptional repressor 1)
- FOXF2 (forkhead box F2)
- TRIM28 (tripartite motif containing 28)
- GSK3B (glycogen synthase kinase 3 beta)
- HEY2 (hes related family bHLH transcription factor with YRPW motif 2)
- OTUD5 (OTU deubiquitinase 5)
- MEF2C (myocyte enhancer factor 2C)
- SOS1 (SOS Ras/Rac guanine nucleotide exchange factor 1)
- LRP6 (LDL receptor related protein 6)
- TGFB1 (transforming growth factor beta 1)
- TGFB2 (transforming growth factor beta 2)
- ZFP64 (ZFP64 zinc finger protein)
- BMP7 (bone morphogenetic protein 7)
- FOXC1 (forkhead box C1)
- DDX5 (DEAD-box helicase 5)
- FGFR2 (fibroblast growth factor receptor 2)
- IGF1 (insulin like growth factor 1)
- TGFBR3L (transforming growth factor beta receptor 3 like)
- CTNNB1 (catenin beta 1)
- RBPJ (recombination signal binding protein for immunoglobulin kappa J region)
- HNRNPAB (heterogeneous nuclear ribonucleoprotein A/B)
- HMGA2 (high mobility group AT-hook 2)
- NOTCH1 (notch receptor 1)
- WNT5A (Wnt family member 5A)
- TGFBR3 (transforming growth factor beta receptor 3)
- SNAI2 (snail family transcriptional repressor 2)
- SEMA3C (semaphorin 3C)
- FBXL17 (F-box and leucine rich repeat protein 17)
- TGFBR2 (transforming growth factor beta receptor 2)
- NCAM1 (neural cell adhesion molecule 1)
- SMAD4 (SMAD family member 4)
- TGFBR1 (transforming growth factor beta receptor 1)
- S100A4 (S100 calcium binding protein A4)
- AMELX (amelogenin X-linked)
- WNT4 (Wnt family member 4)
- RANBP3L (RAN binding protein 3 like)
- CUL7 (cullin 7)
- DDX17 (DEAD-box helicase 17)
- HEYL (hes related family bHLH transcription factor with YRPW motif like)
- NOG (noggin)
- HTR2B (5-hydroxytryptamine receptor 2B)
- SLC39A10 (solute carrier family 39 member 10)
- TBX20 (T-box transcription factor 20)
- AKNA (AT-hook transcription factor)
- BMP2 (bone morphogenetic protein 2)
- HIF1A (hypoxia inducible factor 1 subunit alpha)
- SOX9 (SRY-box transcription factor 9)
- LIMS1 (LIM zinc finger domain containing 1)
- LOXL3 (lysyl oxidase like 3)
- LEF1 (lymphoid enhancer binding factor 1)
- ROCK2 (Rho associated coiled-coil containing protein kinase 2)
